Therapeutic Target Database, clinical trial target

Drugs by highest clinical status
Phase 1: ABX-1431 (inhibitor)
Patented: Azetidinyl-piperazine derivative 3 (inhibitor); Azetidinyl-piperidine derivative 1 (inhibitor); PMID29053063-Compound-7f (inhibitor); PMID29053063-Compound-7b (inhibitor); PMID29053063-Compound-7a (inhibitor); Pyrazole derivative 85 (inhibitor); Azetidinyl-piperidine derivative 3 (inhibitor); PMID29053063-Compound-5 (inhibitor); Carbamate derivative 15 (inhibitor); Piperazine carbamic compound 3 (inhibitor); Azetidinyl-piperazine derivative 1 (inhibitor); Carbamate derivative 13 (inhibitor); PMID29053063-Compound-7d (inhibitor); Carbamate derivative 14 (inhibitor); PMID29053063-Compound-17 (inhibitor); Azetidine-benzoxazin-3(4H)-one derivative 1 (inhibitor); Carbamate derivative 12 (inhibitor); Azetidinyl-piperazine derivative 2 (inhibitor); Carbamate derivative 11 (inhibitor); Azetidine-benzoxazin-3(4H)-one derivative 2 (inhibitor); PMID29053063-Compound-7c (inhibitor); PMID29053063-Compound-7e (inhibitor); PMID29053063-Compound-4 (inhibitor); Azetidine-benzoxazin-3(4H)-one derivative 3 (inhibitor); Azetidinyl-piperidine derivative 2 (inhibitor); Carbamide derivative 24 (inhibitor); Piperazine carbamic compound 4 (inhibitor); Carbamide derivative 26 (inhibitor); Carbamate derivative 16 (inhibitor); Carbamate derivative 17 (inhibitor); Carbamide derivative 25 (inhibitor); Carbamate derivative 9 (inhibitor); Pyrazole derivative 83 (inhibitor); PMID29053063-Compound-11c (inhibitor); PMID29053063-Compound-14 (inhibitor); Carbamate derivative 10 (inhibitor); Pyrazole derivative 84 (inhibitor); Piperazine carbamic compound 5 (inhibitor); PMID29053063-Compound-11d (inhibitor); Piperazine carbamic compound 1 (inhibitor); Piperazine carbamic compound 2 (inhibitor); Pyrazole derivative 82 (inhibitor); Pyrazole derivative 81 (inhibitor); PMID29053063-Compound-15 (inhibitor); Pyrazole derivative 80 (inhibitor)
Investigative: JZL184 (inhibitor)

Function: Hydrolyzes the endocannabinoid 2-arachidonoylglycerol, and thereby contributes to the regulation of endocannabinoid signaling, nociperception and perception of pain. Regulates the levels of fatty acids that serve as signaling molecules and promote cancer cell migration, invasion and tumor growth. Converts monoacylglycerides to free fatty acids and glycerol.
EC number: EC 3.1.1.23
Class: Carboxylic ester hydrolase
Synonyms: Monoacylglycerol lipase; MGL; Lysophospholipaselike; Lysophospholipase-like; Lysophospholipase homolog; HUK5; HU-K5
Gene: MGLL
Target: Monoglyceride lipase (MAGL)
